intracellular phosphate ion homeostasis
Rattus norvegicus, Gene Ontology annotations

A homeostatic process involved in the maintenance of a steady state level of phosphate ions within a cell.

Identifier: GO:0030643
Synonyms: cellular phosphate ion homeostasis; intracellular Pi homeostasis
Parent terms: is a phosphate ion homeostasis; is a intracellular chemical homeostasis
Aspect: biological process
Evidence codes: IBA biological aspect of ancestor; IEA electronic annotation; IMP mutant phenotype; ISO sequence orthology

Genes annotated directly (7):
- Abcc6 (ATP binding cassette subfamily C member 6): involved in, IMP PMID:28111129; IEA; ISO
- Enpp1 (ectonucleotide pyrophosphatase/phosphodiesterase 1): involved in, ISO
- Gcm2 (glial cells missing transcription factor 2): involved in, IEA; ISO
- Slc34a1 (solute carrier family 34 member 1): involved in, IBA
- Slc34a2 (solute carrier family 34 member 2): involved in, IBA; ISO
- Slc34a3 (solute carrier family 34 member 3): involved in, IBA; ISO
- Xpr1 (xenotropic and polytropic retrovirus receptor 1): involved in, IEA; ISO

Genes annotated directly: acts upstream of or within, ISO (4):
Umod, Spp1, Fgf23, Nherf1
